Organism: Canis lupus familiaris
Source: Gene Ontology annotations
Aspect: biological process
Evidence codes: IEA electronic annotation

Genes annotated directly (1):
- BEND3 (BEN domain containing 3): involved in, IEA

Further genes annotated to more specific terms (5):
- MLXIPL (MLX interacting protein like)
- VCP (valosin containing protein)
- PSEN1 (presenilin 1)
- INS (insulin)
- PRXL2C (peroxiredoxin like 2C)

GO term: positive regulation of ATP metabolic process
Any process that activates or increases the frequency, rate or extent of ATP metabolic process.
Identifier: GO:1903580
Synonyms: positive regulation of ATP metabolism; up regulation of ATP metabolic process; up regulation of ATP metabolism; up-regulation of ATP metabolic process; up-regulation of ATP metabolism; upregulation of ATP metabolic process
Parent terms: is a positive regulation of purine nucleotide metabolic process; is a regulation of ATP metabolic process
Regulates: positively regulates ATP metabolic process
Child terms with annotated genes: positive regulation of glycolytic process (4); positive regulation of ATP biosynthetic process (1)
